Organism: Homo sapiens
Source: Harmonizome dataset Phosphosite Textmining Biological Term Annotations
Set type: biological term
Association: protein-biological term associations by occurrence of biological term in abstracts of publications describing phosphosite on protein
Measurement: association by text-mining

Genes (90):
TOP2A, CDK1, HDAC8, RPS6KA5, KRT8, TOP2B, SRF, STAT6, CEBPA, CEBPB, IKBKB, CNN1, AURKA, STAT3, TAL1, CBX1, H1-2, MTOR, GSK3B, GIT1, H3C14, CBX3, CDCA8, CBX5, CHEK2,
TAF7, CHEK1, EZH2, H3-3A, TESK1, HMGN1, MAPK14, SIRT1, PPP1R14A, H3-3B, CDCA2, SRC, GSK3A, H2AC13, H1-4, SUDS3, H2BC15, RPS6KA3, JUN, ELK1, H3C1, NDC80, RARA, RELA, H3C2,
PRKCB, CHUK, H4C1, NCOA3, MAPK3, CCDC6, LBR, FYN, PGR, CARM1, AURKB, H2AX, POLR2A, ATF1, KMT2A, CDK2, FOXO1, PPP1R2, ESR1, MAPK8, H2BC3, TACC3, JAK2, VIM, BANF1,
CREB1, RPS6KA1, MAPK1, HDAC5, AURKC, PPP1CA, STXBP1, CTNNB1, SETMAR, CENPA, AKT1, PTMA, JUND, CNN3, PPP1R1B

Set: h3
